Organism: Homo sapiens
Source: Human Reference Atlas ASCT+B tables
Organ: allen brain
References: Siletti, Kimberly et al. 2022. "Transcriptomic diversity of cell types across the adult human brain." bioRxiv. https://doi.org/10.1101/2022.10.12.511898; https://doi.org/10.1101/2022.10.12.511898

Gene markers (3):
- HPSE2 (heparanase 2 (inactive))
- PIEZO2 (piezo type mechanosensitive ion channel component 2)
- RP11-656G20.1

Cell type: MGE_239, allen brain
Located in: cerebral cortex
